Set: negative regulation of meiotic cell cycle
Species: Homo sapiens
Database: Harmonizome dataset GO Biological Process Annotations
Description: Any process that stops, prevents or reduces the rate or extent of progression through the meiotic cell cycle. (Gene Ontology, GO_0051447)
Link: http://amigo.geneontology.org/amigo/term/GO:0051447
Set type: biological process
Association: gene-biological process associations from curated gene annotations
Measurement: association by literature curation

Genes (18):
- DMRT1 (doublesex and mab-3 related transcription factor 1)
- DUSP1 (dual specificity phosphatase 1)
- FBXO43 (F-box protein 43)
- FBXO5 (F-box protein 5)
- HORMAD1 (HORMA domain containing 1)
- LIF (LIF interleukin 6 family cytokine)
- MOS (MOS proto-oncogene, serine/threonine kinase)
- MSH2 (mutS homolog 2)
- NANOS2 (nanos C2HC-type zinc finger 2)
- NPPC (natriuretic peptide C)
- NPR2 (natriuretic peptide receptor 2)
- OSM (oncostatin M)
- OVOL1 (ovo like transcriptional repressor 1)
- PRKACB (protein kinase cAMP-activated catalytic subunit beta)
- PRKAR1A (protein kinase cAMP-dependent type I regulatory subunit alpha)
- RAD1 (RAD1 checkpoint DNA exonuclease)
- RPS6KA2 (ribosomal protein S6 kinase A2)
- STRA8 (stimulated by retinoic acid 8)
